negative regulation of dendritic cell apoptotic process
Sus scrofa, Gene Ontology annotations

Any process that stops, prevents or reduces the frequency, rate or extent of dendritic cell apoptotic process.

Identifier: GO:2000669
Parent terms: is a negative regulation of leukocyte apoptotic process; is a regulation of dendritic cell apoptotic process
Regulates: negatively regulates dendritic cell apoptotic process
Aspect: biological process
Evidence codes: IEA electronic annotation

Genes annotated directly: involved in, IEA (4):
AXL, CCL19, CXCL12, GAS6
